# lysosomal proton-transporting V-type ATPase complex

Organism: Bos taurus
Source: Gene Ontology annotations
Aspect: cellular component
Evidence codes: IEA electronic annotation

A proton-transporting two-sector ATPase complex found in the lysosomal membrane, where it acts as a proton pump to mediate acidification of the lysosomal lumen.

Genes annotated directly (3):
- ATP6V0D1 (ATPase H+ transporting V0 subunit d1): part of, IEA
- SPAAR (small regulatory polypeptide of amino acid response): colocalizes with, IEA
- ATP6V1D (ATPase H+ transporting V1 subunit D): part of, IEA

Identifier: GO:0046611
Synonyms: lysosomal hydrogen-translocating V-type ATPase complex
Parent terms: is a vacuolar proton-transporting V-type ATPase complex; part of lysosomal membrane
